# GO0030879 mammary gland development

Organism: Mus musculus
Source: miEAA, miRWalk GO mature

microRNAs (41):
mmu-miR-24-3p, mmu-miR-150-5p, mmu-miR-30e-5p, mmu-miR-221-3p, mmu-miR-19b-3p, mmu-miR-103-3p, mmu-miR-134-5p, mmu-miR-324-3p, mmu-miR-758-3p, mmu-miR-15a-5p, mmu-miR-190a-5p, mmu-miR-362-5p, mmu-let-7b-5p, mmu-miR-340-5p, mmu-miR-133a-3p, mmu-miR-21a-5p, mmu-miR-26a-5p, mmu-miR-124-3p, mmu-miR-181a-5p, mmu-miR-126a-3p, mmu-miR-26b-5p, mmu-miR-223-3p, mmu-miR-466h-5p, mmu-miR-1a-3p, mmu-miR-301b-3p,
mmu-miR-10a-5p, mmu-miR-17-5p, mmu-miR-137-3p, mmu-let-7a-5p, mmu-miR-145a-5p, mmu-miR-425-5p, mmu-miR-9-5p, mmu-miR-363-3p, mmu-miR-107-3p, mmu-miR-16-5p, mmu-miR-7b-5p, mmu-miR-541-5p, mmu-miR-29b-3p, mmu-miR-297a-5p, mmu-miR-106b-5p, mmu-miR-153-3p
